hct116
Homo sapiens, Harmonizome dataset GeneRIF Biological Term Annotations

Human colon carcinoma cell line; established from the primary colon carcinoma of an adult man. (Experimental Factor Ontology, EFO_0002824)

Set type: biological term
Association: gene-biological term associations from literature-supported statements describing functions of genes
Measurement: association by literature curation

Genes (89):
- NFKB1 (nuclear factor kappa B subunit 1)
- PIK3CG (phosphatidylinositol-4,5-bisphosphate 3-kinase catalytic subunit gamma)
- GSK3B (glycogen synthase kinase 3 beta)
- SDC2 (syndecan 2)
- ORC4 (origin recognition complex subunit 4)
- RRM2 (ribonucleotide reductase regulatory subunit M2)
- SRC (SRC proto-oncogene, non-receptor tyrosine kinase)
- CDKN1A (cyclin dependent kinase inhibitor 1A)
- FASLG (Fas ligand)
- CGB7 (chorionic gonadotropin subunit beta 7)
- MAPK1 (mitogen-activated protein kinase 1)
- BAX (BCL2 associated X, apoptosis regulator)
- ACOT13 (acyl-CoA thioesterase 13)
- PTGS2 (prostaglandin-endoperoxide synthase 2)
- PPARG (peroxisome proliferator activated receptor gamma)
- UCP2 (uncoupling protein 2)
- MET (MET proto-oncogene, receptor tyrosine kinase)
- DEFA1 (defensin alpha 1)
- ATM (ATM serine/threonine kinase)
- HMGB1 (high mobility group box 1)
- PROM1 (prominin 1)
- FBXW7 (F-box and WD repeat domain containing 7)
- MIR203A (microRNA 203a)
- ALOX5 (arachidonate 5-lipoxygenase)
- VEGFA (vascular endothelial growth factor A)
- ROCK1 (Rho associated coiled-coil containing protein kinase 1)
- PTP4A3 (protein tyrosine phosphatase 4A3)
- LGMN (legumain)
- ANGPT2 (angiopoietin 2)
- CASP8 (caspase 8)
- PLK4 (polo like kinase 4)
- ORC3 (origin recognition complex subunit 3)
- NQO1 (NAD(P)H quinone dehydrogenase 1)
- PSIP1 (PC4 and SRSF1 interacting protein 1)
- ESM1 (endothelial cell specific molecule 1)
- TP73 (tumor protein p73)
- MLH1 (mutL homolog 1)
- EAF2 (ELL associated factor 2)
- ABCB1 (ATP binding cassette subfamily B member 1)
- HIF1A (hypoxia inducible factor 1 subunit alpha)
- MAP1LC3A (microtubule associated protein 1 light chain 3 alpha)
- KRAS (KRas proto-oncogene, GTPase)
- SIAH1 (siah E3 ubiquitin protein ligase 1)
- THBS1 (thrombospondin 1)
- MIR625 (microRNA 625)
- NFE2L2 (NFE2 like bZIP transcription factor 2)
- CSNK2B (casein kinase 2 beta)
- PIK3CA (phosphatidylinositol-4,5-bisphosphate 3-kinase catalytic subunit alpha)
- ORC6 (origin recognition complex subunit 6)
- TP53 (tumor protein p53)
- HDAC2 (histone deacetylase 2)
- DBN1 (drebrin 1)
- CDKN2B (cyclin dependent kinase inhibitor 2B)
- CDC14A (cell division cycle 14A)
- CASP9 (caspase 9)
- CDC25A (cell division cycle 25A)
- ORC2 (origin recognition complex subunit 2)
- DICER1 (dicer 1, ribonuclease III)
- AKT1 (AKT serine/threonine kinase 1)
- CACYBP (calcyclin binding protein)
- EGFR (epidermal growth factor receptor)
- XRCC5 (X-ray repair cross complementing 5)
- CDC14B (cell division cycle 14B)
- TERT (telomerase reverse transcriptase)
- MAPK14 (mitogen-activated protein kinase 14)
- COPS5 (COP9 signalosome subunit 5)
- EP300 (EP300 lysine acetyltransferase)
- ITGA3 (integrin subunit alpha 3)
- CCT3 (chaperonin containing TCP1 subunit 3)
- TGFA (transforming growth factor alpha)
- XIAP (X-linked inhibitor of apoptosis)
- BBC3 (BCL2 binding component 3)
- CTNNB1 (catenin beta 1)
- PRKCD (protein kinase C delta)
- PTK6 (protein tyrosine kinase 6)
- NEWENTRY
- PBK (PDZ binding kinase)
- CD164 (CD164 molecule)
- TNFSF10 (TNF superfamily member 10)
- CYP11B1 (cytochrome P450 family 11 subfamily B member 1)
- MIR194-1 (microRNA 194-1)
- KHDRBS3 (KH RNA binding domain containing, signal transduction associated 3)
- CSNK2A1 (casein kinase 2 alpha 1)
- FADD (Fas associated via death domain)
- SIRT2 (sirtuin 2)
- TIMP2 (TIMP metallopeptidase inhibitor 2)
- PTTG1 (PTTG1 regulator of sister chromatid separation, securin)
- ALOX15 (arachidonate 15-lipoxygenase)
- KEAP1 (kelch like ECH associated protein 1)
